GO term: osmosensory signaling via phosphorelay pathway
Species: Pseudomonas aeruginosa PAO1
Database: Gene Ontology annotations
Description: The series of molecular signals generated in response to osmotic change, as mediated through a phosphorelay system. In S.cerevisiae, the osmosensor is the histidine kinase Sln1.
Identifier: GO:0007234
Synonyms: osmolarity sensing via two-component system; osmolarity signaling pathway via two-component system; osmolarity signalling pathway via two-component system; osmosensory signalling pathway via two-component system; signal transduction during osmotic stress via two-component system
Parent terms: is a phosphorelay signal transduction system; is a osmosensory signaling pathway
Aspect: biological process
Evidence codes: IBA biological aspect of ancestor

Genes annotated directly (2):
- bphP (phytochrome BphP): involved in, IBA
- PA1396 (two-component sensor): involved in, IBA
